Organism: Mus musculus
Source: Mouse Genome Informatics, Mammalian Phenotype annotations of single-gene genotypes

Genes whose perturbation gives this phenotype (47):
- B2m (beta-2 microglobulin): B2m<tm1Jae>/B2m<tm1Jae> PMID:2139497
- Batf3 (basic leucine zipper transcription factor, ATF-like 3): Batf3<tm1Kmm>/Batf3<tm1Kmm> PMID:19008445; Batf3<tm1Kmm>/Batf3<tm1Kmm> PMID:22209163
- Bcl10 (B cell leukemia/lymphoma 10): Bcl10<tm1Mak>/Bcl10<tm1Mak> PMID:11163238
- Bcl3 (B cell leukemia/lymphoma 3): Bcl3<tm1Sbn>/Bcl3<tm1Sbn> PMID:9133427
- Card11 (caspase recruitment domain family, member 11): Card11<m1Btlr>/Card11<m1Btlr>
- Cd27 (CD27 antigen): Cd27<tm1Jbo>/Cd27<tm1Jbo> PMID:11062504
- Cd28 (CD28 antigen): Cd28<tm1Pjl>/Cd28<tm1Pjl> PMID:12752681; Cd28<tm1Mak>/Cd28<tm1Mak> PMID:10528184
- Cd8a (CD8 subunit alpha): Cd8a<tm1Mak>/Cd8a<tm1Mak> PMID:1673361
- Cd8b1 (CD8 subunit beta 1): Cd8b1<tm1Litt>/Cd8b1<tm1Litt> PMID:7889415
- Ctsc (cathepsin C): Ctsc<tm1Ley>/Ctsc<tm1Ley> PMID:10411926
- Ebag9 (estrogen receptor-binding fragment-associated gene 9): Ebag9<tm1Rehm>/Ebag9<tm1Rehm> PMID:19620783
- Erap1 (endoplasmic reticulum aminopeptidase 1): Erap1<tm1Iay>/Erap1<tm1Iay> PMID:16754858; Erap1<tm1.1Gnie>/Erap1<tm1.1Gnie> PMID:17277129
- Fas (Fas cell surface death receptor): Fas<lpr>/Fas<lpr> PMID:6610701
- Fasl (Fas ligand): Fasl<tm2.1Ast>/Fasl<tm2.1Ast> PMID:19794494
- H2-M3 (histocompatibility 2, M region locus 3): H2-M3<tm1Crw>/H2-M3<tm1Crw> PMID:16476767
- Ifnar2 (interferon (alpha and beta) receptor 2): Ifnar2<tm1Pjh>/Ifnar2<tm1Pjh> PMID:18256672
- Ifng (interferon gamma): Ifng<tm1Ts>/Ifng<tm1Ts> PMID:11714835; Ifng<tm1Ts>/Ifng<tm1Ts> PMID:9653090
- Ifngr1 (interferon gamma receptor 1): Ifngr1<tm1Agt>/Ifngr1<tm1Agt> PMID:8456301
- Ifngr2 (interferon gamma receptor 2): Ifngr2<tm1Pbro>/Ifngr2<tm1Pbro> PMID:11714835
- Il2 (interleukin 2): Il2<tm1Hor>/Il2<tm1Hor> PMID:7589135
- Il20rb (interleukin 20 receptor beta): Il20rb<tm1Uwe>/Il20rb<tm1Uwe> PMID:19124723
- Immp2l (IMP2 inner mitochondrial membrane peptidase-like (S. cerevisiae)): Immp2l<Tg(HLA-A/H2-D)2Enge>/? PMID:8786307
- Irf8 (interferon regulatory factor 8): Irf8<tm1Hor>/Irf8<tm1Hor> PMID:8861914
- Itgal (integrin alpha L): Itgal<tm1Wpfl>/Itgal<tm1Wpfl> PMID:8955185
- Lmbr1l (limb region 1 like): Lmbr1l<m1Btlr>/Lmbr1l<m1Btlr> PMID:31073040; Lmbr1l<em1Btlr>/Lmbr1l<em1Btlr> PMID:31073040
- Ly75 (lymphocyte antigen 75): Ly75<tm1Mnz>/Ly75<tm1Mnz> PMID:15024047
- Pdcd1lg2 (programmed cell death 1 ligand 2): Pdcd1lg2<tm1Dmp>/Pdcd1lg2<tm1Dmp> PMID:15897272
- Pla2g2d (phospholipase A2, group IID): Pla2g2d<tm1.1Mhg>/Pla2g2d<tm1.1Mhg> PMID:26392224
- Prf1 (perforin 1 (pore forming protein)): Prf1<tm1Sdz>/Prf1<tm1Sdz> PMID:23160464
- Psmb10 (proteasome (prosome, macropain) subunit, beta type 10): Psmb10<tm1Mgro>/Psmb10<tm1Mgro> PMID:16709825
- Ptprcap (protein tyrosine phosphatase receptor type C polypeptide-associated protein): Ptprcap<tm1Tkda>/Ptprcap<tm1Tkda> PMID:9607926
- Rab27a (RAB27A, member RAS oncogene family): Rab27a<ash>/Rab27a<ash> PMID:23160464
- Rac2 (Rac family small GTPase 2): Rac2<M4Btlr>/Rac2<M4Btlr>; Rac2<M4Btlr>/Rac2<+>
- Relb (Relb proto-oncogene, NFKB subunit): Relb<tm1Brv>/Relb<tm1Brv> PMID:9164938
- Serpinb9 (serine (or cysteine) peptidase inhibitor, clade B, member 9): Serpinb9<tm1Arp>/Serpinb9<tm1Arp> PMID:16618603
- Sh2d1a (SH2 domain containing 1A): Sh2d1a<tm1Pls>/Sh2d1a<tm1Pls> PMID:22683123; Sh2d1a<tm1Pls>/Y PMID:22683123
- Stat6 (signal transducer and activator of transcription 6): Stat6<tm1Gru>/Stat6<tm1Gru> PMID:11086031
- Stx11 (syntaxin 11): Stx11<tm1.2Ics>/Stx11<tm1.2Ics> PMID:23160464
- Tagln2 (transgelin 2): Tagln2<tm1Cdj>/Tagln2<tm1Cdj> PMID:25869671
- Tap2 (transporter 2, ATP-binding cassette, sub-family B (MDR/TAP)): Tap2<m1Btlr>/Tap2<m1Btlr>
- Tapbp (TAP binding protein): Tapbp<tm1Luc>/Tapbp<tm1Luc> PMID:10981964
- Tnf (tumor necrosis factor): Tnf<tm2Gkl>/Tnf<+> PMID:12486099
- Tnfaip8l2 (tumor necrosis factor, alpha-induced protein 8-like 2): Tnfaip8l2<tm1Yhcn>/Tnfaip8l2<tm1Yhcn> PMID:18455983
- Tnfrsf9 (tumor necrosis factor receptor superfamily, member 9): Tnfrsf9<tm1Byk>/Tnfrsf9<tm1Byk> PMID:12023342; Tnfrsf9<tm1Byk>/Tnfrsf9<tm1Byk> PMID:12752681
- Tnfsf14 (tumor necrosis factor (ligand) superfamily, member 14): Tnfsf14<tm1Ddy>/Tnfsf14<tm1Ddy> PMID:12807825; Tnfsf14<tm1Lpc>/Tnfsf14<tm1Lpc> PMID:11994431
- Tnfsf9 (tumor necrosis factor (ligand) superfamily, member 9): Tnfsf9<tm1Thw>/Tnfsf9<tm1Thw> PMID:10528184
- Tpp2 (tripeptidyl peptidase II): Tpp2<tm1.1Gnie>/Tpp2<tm1.1Gnie> PMID:18362329

Further genes annotated to more specific terms (28):
1700016L21Rik, Cd226, Cd3g, Cd7, Chrm1, Cimap2, Elf4, Gzma, Gzmb, Il21r, Il6, Inpp5d, Itgb2, Lck, Lyst, Mbtps1, Pik3cg, Pnliprp2, Pnp, Psme2, Ptprc, Rabggta, Rel, Stat1, Tap1,
Tox, Unc13d, Xcl1

Phenotype: abnormal cytotoxic T cell physiology
any functional anomaly of the subset of CD8-positive T lymphocytes capable of directly killing appropriately targeted cells
Identifier: MP:0005078
Synonyms: CTL dysfunction; cytotoxic T cell dysfunction; cytotoxic T lymphocyte dysfunction; cytotoxic T-cell dysfunction
Parent terms: is a abnormal CD8-positive, alpha-beta T cell physiology
Child terms with annotated genes: decreased cytotoxic T cell apoptosis (1); abnormal cytotoxic T cell cytolysis (38)
